Chondrogenic mesenchymal cell, Limb bud
Mus musculus, CellMarker 2.0

Papers: Modeling uniquely human gene regulatory function via targeted humanization of the mouse genome. Nature communications 2022 (PMID 35027568)
Tissue: Limb bud
Condition: normal

Marker genes (2):
- Shox2 (SHOX homeobox 2): experiment (PMID 35027568)
- Sox9 (SRY (sex determining region Y)-box 9): experiment (PMID 35027568)
